# synaptic vesicle clustering (GO:0097091)

Organism: Rattus norvegicus
Source: miEAA, GO Annotations indirect mature

microRNAs (1):
- rno-miR-200a-3p
